# TG(20:4(5Z,8Z,11Z,14Z)/22:0/18:3(9Z,12Z,15Z))

Organism: Homo sapiens
Source: Harmonizome dataset HMDB Metabolites of Enzymes
Set type: metabolite
Association: protein-metabolite associations by manual literature curation
Measurement: association by literature curation

Genes (34):
- PNLIPRP2 (pancreatic lipase related protein 2 (gene/pseudogene))
- APOA1 (apolipoprotein A1)
- DGAT2 (diacylglycerol O-acyltransferase 2)
- APOA5 (apolipoprotein A5)
- PNLIP (pancreatic lipase)
- APOA4 (apolipoprotein A4)
- LIPC (lipase C, hepatic type)
- CES1 (carboxylesterase 1)
- CPT2 (carnitine palmitoyltransferase 2)
- PNLIPRP1 (pancreatic lipase related protein 1)
- MOGAT2 (monoacylglycerol O-acyltransferase 2)
- APOC3 (apolipoprotein C3)
- P4HB (prolyl 4-hydroxylase subunit beta)
- LIPA (lipase A, lysosomal acid type)
- LPL (lipoprotein lipase)
- LIPE (lipase E, hormone sensitive type)
- MTTP (microsomal triglyceride transfer protein)
- LIPF (lipase F, gastric type)
- MGLL (monoglyceride lipase)
- CEL (carboxyl ester lipase)
- LIPG (lipase G, endothelial type)
- MOGAT1 (monoacylglycerol O-acyltransferase 1)
- APOE (apolipoprotein E)
- CPT1B (carnitine palmitoyltransferase 1B)
- CETP (cholesteryl ester transfer protein)
- PNPLA3 (patatin like domain 3, 1-acylglycerol-3-phosphate O-acyltransferase)
- PNPLA4 (patatin like domain 4, phospholipase and triacylglycerol lipase)
- PLB1 (phospholipase B1)
- APOB (apolipoprotein B)
- DGAT1 (diacylglycerol O-acyltransferase 1)
- SLC27A1 (solute carrier family 27 member 1)
- CD36 (CD36 molecule (CD36 blood group))
- CPT1A (carnitine palmitoyltransferase 1A)
- MOGAT3 (monoacylglycerol O-acyltransferase 3)

Link: http://www.hmdb.ca/metabolites/HMDB54071
